Organism: Homo sapiens
Source: DGIdb

Targets (4):
- CYP1A2 (cytochrome P450 family 1 subfamily A member 2): DTC
- CYP2C19 (cytochrome P450 family 2 subfamily C member 19): DTC
- CYP3A4 (cytochrome P450 family 3 subfamily A member 4): DTC
- MGMT (O-6-methylguanine-DNA methyltransferase): DTC

Compound: 6-O-BENZYLGUANINE
